Organism: Rattus norvegicus
Source: miEAA, miRWalk GO mature

microRNAs (6):
rno-miR-133a-3p rno-miR-30a-5p rno-miR-30b-5p rno-miR-30c-5p rno-miR-30d-5p rno-miR-30e-5p

microRNA set: GO0046677 response to antibiotic
